# Paneth, large intestine

Organism: Homo sapiens
Source: Human Reference Atlas ASCT+B tables
Organ: large intestine
References: PMID:19269007; https://doi.org/10.1016/j.humpath.2008.12.003

Gene markers (2):
- DEFA5 (defensin alpha 5)
- defensin alpha 5

Protein markers (2):
defensin alpha 5, DFA5

Located in: epithelium
